Phenotype: larval A1-7-innervating LL1 motor neuron
Species: Drosophila melanogaster
Database: FlyBase phenotype annotations (phenotypic class, or the anatomical structure affected)
Description: Larval DO1 motor neuron that innervates a muscle of segments A1-7. Its dendritic arborization occupies the intermediate domain of the ventral nerve cord neuropil. It exits the ventral nerve cord via the anterior root of the intersegmental nerve and innervates the LL1 muscle with type Ib boutons (Landgraf et al., 1997; Hoang and Chiba, 2001). Its soma is found in the segment anterior to the muscle it innervates (Kohsaka et al., 2012).
Identifier: FBbt:00110235
Synonyms: A1-7 MN-LL1 neuron; A1-7 MN4-Ib; A1-7 U5 motor neuron
Parent terms: is a abdominal segment motor neuron; is a larval lateral A1-7-innervating ISN motor neuron; is a larval LL1 motor neuron

Genes whose perturbation gives this phenotype (1):
- DAAM (Dishevelled Associated Activator of Morphogenesis): DAAM<Ex68> (larval stage) PMID:29487108
